DNAJA4
Homo sapiens, Harmonizome dataset Pathway Commons Protein-Protein Interactions

DnaJ (Hsp40) homolog, subfamily A, member 4.  (NCBI Entrez Gene Database, 55466)

Link: http://www.ncbi.nlm.nih.gov/gene/55466
Set type: interacting protein
Association: protein-protein associations from low-throughput or high-throughput protein-protein interaction data
Measurement: association by data aggregation

Genes (426):
AARSD1, ABHD12, ACOT8, ACTB, ADRM1, AFG3L2, AGK, AICDA, AIFM1, AKAP8L, ALG1, ALYREF, AP1G1, ARCN1, ARL2, ARL8A, ASPH, ATP1A1, ATP1B3, ATP2A2, ATP5F1A, ATP5F1C, ATP5F1D, ATP5MF, ATP5MG,
ATP5MK, ATP5PB, ATP5PD, ATP5PF, ATP5PO, ATXN10, ATXN2L, AUP1, AURKB, BAG2, BAX, BCAP31, BSG, BZW1, C1QBP, C3, CAD, CALM1, CALU, CANX, CCDC124, CCDC47, CCDC85C, CCT2, CCT3,
CCT4, CCT5, CCT6A, CCT7, CDC42EP1, CDIPT, CDKN2A, CEPT1, CFL1, CHCHD3, CHCHD6, CHD4, CHP1, CLN6, CLPB, CLPP, CLPX, CLTA, COPA, COPB1, COPG2, COX17, COX4I1, COX5A, COX6C,
COXFA4, CPT2, CSE1L, CYB5B, CYB5R3, DAD1, DARS1, DDB1, DDOST, DDX6, DHCR7, DHRS7, DHRS7B, DNAJA1, DNAJA2, DNAJB1, DNAJB11, DNAJC11, DNAJC7, DPM1, ECPAS, EEF1B2, EEF1G, EEF2, EIF2S1,
EIF3B, EIF3H, EIF3I, EIF4A1, ELOB, ELOC, EMD, ENDOG, EPHX1, EPRS1, ERG, ERLIN2, ERP44, ESYT2, FAF2, FAM162A, FAM186B, FANCD2, FANCI, FAR1, FKBP8, FOXK1, FOXK2, GANAB, GATAD2A,
GCDH, GCN1, GID8, GIGYF1, GLUD1, GNB3, GTF3C1, GTF3C3, GTF3C5, GTF3C6, HACD3, HADHA, HADHB, HAX1, HEATR1, HIGD1A, HM13, HNRNPD, HNRNPDL, HNRNPF, HNRNPH1, HNRNPK, HNRNPM, HSD17B12, HSP90AA1,
HSP90AB1, HSPA4, HSPA4L, HSPA6, HSPBP1, HSPH1, HUWE1, HYOU1, IARS1, IFIH1, IMMT, IMPDH2, IPO7, IRAK1, IRS4, KDELR2, KPNA2, KPNB1, KRTCAP2, LAGE3, LAMP1, LARS1, LETM1, LMAN1, LMAN2,
LRPPRC, LYPLAL1, LZTR1, M6PR, MAD2L1, MAGED1, MAGED2, MAIP1, MARS1, MAT2A, MBD3, MGME1, MICOS13, MLF2, MLLT11, MMS19, MTA1, MTA2, MTHFD2, NAP1L1, NDUFA13, NDUFA5, NDUFA8, NDUFAF3, NDUFAF4,
NDUFS3, NDUFS7, NIPSNAP1, NME1, NOMO3, NUCLEOLIN, NUP205, NUP93, OSBPL8, OSGEP, PABPC1, PARP1, PCBP1, PCBP2, PCNA, PCYOX1, PELO, PGRMC1, PGRMC2, PHB1, PHB2, PHGDH, PI4KA, PNKD, POLDIP2,
POLR2H, PPP2CA, PPP2CB, PPP2R1A, PPP2R1B, PPP2R5C, PPP2R5E, PPP6C, PPP6R3, PRKDC, PRPF8, PRPS1, PSMC2, PSMC5, PSMD2, PSMD3, PSMD6, PTRH2, RAB10, RAB11A, RAB14, RAB1B, RAB21, RAB5C, RAB6A,
RAB7A, RAD23A, RADX, RANBP1, RANBP9, RARS1, RBBP4, RBBP7, RCN2, RFC3, RFT1, RHBDD2, RPL12, RPL13, RPL15, RPL17, RPL18, RPL19, RPL21, RPL22, RPL23, RPL23A, RPL24, RPL26, RPL27,
RPL29, RPL3, RPL31, RPL35, RPL36, RPL4, RPL5, RPL6, RPL7, RPL8, RPLP0, RPLP1, RPLP2, RPN1, RPN2, RPS14, RPS27, RPS28, RPS3A, RPS4X, RPS6, RPS7, RPSA, RUVBL1, RUVBL2,
S100A11, SACM1L, SCAMP3, SCO2, SDF2L1, SDF4, SDHA, SEC22B, SEC61A1, SEC61B, SERBP1, SF3B3, SFXN1, SH3BP4, SKP1, SLC16A1, SLC1A5, SLC25A1, SLC25A10, SLC25A11, SLC25A12, SLC25A13, SLC25A18, SLC25A19, SLC25A21,
SLC25A22, SLC25A3, SLC25A33, SLC25A4, SLC25A5, SLC25A6, SLC2A1, SLC37A4, SLC39A7, SLC3A2, SLC7A5, SMC3, SMC4, SNRPF, SPTLC1, SRPRB, SRSF2, SSR1, SSR3, SSR4, ST13, STAT1, STAT2, STAT3, STIP1,
STOML2, STT3A, STUB1, SUMO1, SV2A, SYNGR1, SYNJ2BP, TAGLN2, TARS2, TBCD, TCP1, TCP11L1, TECR, TFRC, THBS1, THOC2, TIMM10, TIMM13, TIMM23, TIMM50, TIMMDC1, TM9SF2, TMED10, TMED2, TMEM109,
TMEM205, TMEM33, TMPO, TMX1, TNPO2, TNPO3, TNS2, TOMM22, TOMM70, TP53, TRAFD1, TRAP1, TRIM28, TTC1, TUBA1A, TUBA1B, TUBA1C, TUBB, TUBB2A, TUBB2B, TUBB3, TUBB4A, TUBB4B, TUBB6, TXN,
UBC, UBE2C, UBE2S, UFL1, UQCRC1, UQCRC2, USP7, VAMP3, VAPA, VAT1, VCP, VDAC1, VDAC2, VIM, WDR6, XPO1, XPO5, XPOT, XRCC5, XRCC6, YBX1, YWHAB, YWHAE, YWHAZ, ZMPSTE24,
ZNG1F
